Organism: Drosophila melanogaster
Source: FlyEnrichr library GO Biological Process 2018
Set type: genes annotated to a Gene Ontology biological process

Genes (15):
- ap (apterous)
- B-H1 (BarH1)
- B-H2 (BarH2)
- dac (dachshund)
- disco (disconnected)
- Dll (Distal-less)
- dpp (decapentaplegic)
- Egfr (Epidermal growth factor receptor)
- hth (homothorax)
- jing (jing)
- Lim1 (LIM homeobox 1)
- rho (rhomboid)
- ru (roughoid)
- tsh (teashirt)
- vn (vein)

Gene set: leg disc proximal/distal pattern formation (GO:0007479)
